Organism: Homo sapiens
Source: miEAA, GO Annotations indirect mature

microRNAs (49):
hsa-miR-4433a-3p, hsa-miR-6799-5p, hsa-miR-3689d, hsa-miR-6865-5p, hsa-miR-4478, hsa-miR-6802-5p, hsa-miR-4326, hsa-miR-485-5p, hsa-miR-1247-3p, hsa-miR-423-5p, hsa-miR-4790-3p, hsa-miR-873-5p, hsa-miR-1827, hsa-miR-670-3p, hsa-miR-3914, hsa-miR-6834-5p, hsa-miR-4649-3p, hsa-miR-1304-5p, hsa-miR-4722-5p, hsa-miR-6733-3p, hsa-miR-1226-5p, hsa-miR-940, hsa-miR-6734-5p, hsa-miR-3135a, hsa-miR-6808-5p,
hsa-miR-3650, hsa-miR-6851-5p, hsa-miR-3184-5p, hsa-miR-140-3p, hsa-miR-3664-3p, hsa-miR-6884-5p, hsa-miR-6893-5p, hsa-miR-3929, hsa-miR-4302, hsa-miR-649, hsa-miR-1914-3p, hsa-miR-383-3p, hsa-miR-7160-5p, hsa-miR-510-5p, hsa-miR-1266-3p, hsa-miR-7977, hsa-miR-4768-3p, hsa-miR-5194, hsa-miR-6738-5p, hsa-miR-6815-5p, hsa-miR-665, hsa-miR-9-5p, hsa-miR-512-5p, hsa-miR-4695-5p

microRNA set: regulation of systemic arterial blood pressure mediated by a chemical signal (GO:0003044)
